Organism: Mus musculus
Source: Alliance of Genome Resources disease annotations
Evidence codes: IEA electronic annotation; TAS traceable author statement

Associated genes (1):
- Igsf1 (immunoglobulin superfamily, member 1): implicated, TAS (Igsf1<tm1Zuk>) PMID:23143598 | implicated via orthology, IEA based on IGSF1 (Hsa)

Disease: IGSF1 deficiency syndrome
A syndrome characterized by hypothyroidism that is present at birth, delayed testosterone increase in puberty, and testicular enlargement in adulthood that has material basis in mutation of the IGSF1 gene on chromosome Xq26.
Identifier: DOID:0111140
Synonyms: central hypothyroidism and testicular enlargement; central hypothyroidism with testicular enlargement; CHTE; IGSF1-RELATED CONDITION; X-linked central congenital hypothyroidism with late-onset macroorchidism; X-linked central congenital hypothyroidism with late-onset testicular enlargement
Parent terms: is a X-linked recessive disease; is a hypothyroidism; is a testicular disease
